lck
Homo sapiens, Harmonizome dataset Phosphosite Textmining Biological Term Annotations

LCK proto-oncogene, Src family tyrosine kinase. This gene is a member of the Src family of protein tyrosine kinases (PTKs). The encoded protein is a key signaling molecule in the selection and maturation of developing T-cells. It contains N-terminal sites for myristylation and palmitylation, a PTK domain, and SH2 and SH3 domains which are involved in mediating protein-protein interactions with phosphotyrosine-containing and proline-rich motifs, respectively. The protein localizes to the plasma membrane and pericentrosomal vesicles, and binds to cell surface receptors, including CD4 and CD8, and other signaling molecules. Multiple alternatively spliced variants, encoding the same protein, have been described. [provided by RefSeq, Jul 2008] (NCBI Entrez Gene Database, 3932)

Set type: biological term
Association: protein-biological term associations by occurrence of biological term in abstracts of publications describing phosphosite on protein
Measurement: association by text-mining

Genes (61):
ACP1, ADAM15, AKT1, AXL, BCAR1, CBL, CCDC50, CD163L1, CD247, CD28, CD33, CD3E, CD5, CD84, CSK, CTLA4, DAPP1, DCC, EZR, FYN, G3BP1, GCSAM, HCLS1, INPP5D, ITGB2,
ITK, LAT, LCK, LIME1, MAP4K1, MAPK1, MAPK14, MAPK3, MAPK8, MED28, NMT1, PIK3R1, PLCG1, PLCG2, PRKCD, PRKCQ, PTK2B, PTPN6, PTPRA, RAF1, SH2D2A, SH3BP2, SHC1, SLAMF1, SLC25A4,
SRC, SSBP3, STAT1, STAT3, STAT5A, STK11, SYK, VAV1, VAV3, YES1, ZAP70
